Erythrokeratodermia Variabilis et Progressiva 7
Rattus norvegicus, Rat Genome Database disease ontology annotations

A palmoplantar keratoderma that extends to the dorsal surface of the hands and feet (transgrediens), as well as erythematous annular skin lesions, caused by homozygous mutation in the PERP gene on chromosome 6q23. (OMIM)

Identifier: DOID:9000198
Synonyms: EKVP7
Parent terms: is a erythrokeratodermia variabilis
Evidence codes: ISO sequence orthology

Genes annotated directly (1):
- Perp (p53 apoptosis effector related to PMP22): ISO from ClinVar; ISO from OMIM
